GO term: phosphopyruvate hydratase activity
Species: Aspergillus nidulans FGSC A4
Database: Gene Ontology annotations
Description: Catalysis of the reaction: 2-phospho-D-glycerate = phosphoenolpyruvate + H2O.
Identifier: GO:0004634
Synonyms: 2-phospho-D-glycerate-hydrolase activity
Parent terms: is a hydro-lyase activity
Aspect: molecular function
Evidence codes: IBA biological aspect of ancestor; IEA electronic annotation

Genes annotated directly (1):
- enoA: enables, IBA; IEA
